Organism: Homo sapiens
Source: ChEA3 tissue library, brain
Content: genes co-expressed with the factor in samples of this tissue

Co-expressed genes (300):
LYZ MPO HNRNPRP2 NKG7 RETN RP11-81M19.1 UBE2CP1 OR7E62P EIF5P2 NPIPB11 TARS2P1 NLRC4 PLEK TCEANC PEBP1P3 PRTN3 CSF3R FABP5P3 PLN HYKK RP11-316E14.2 RNASE6 PTTG1P1 RP11-686D22.3 P2RY2
RP11-314N13.10 RP11-393K19.1 RP11-307A17.2 RP5-1073F15.1 C2orf81 MTCYBP15 EAF1 CPN2 FCRL1 ANKLE1 CTD-2554C21.2 NIBAN3 KLRD1 MCOLN2 DELEC1 TLCD2 SNTN PIK3CG DOCK8 PCDHA4 NAA15 RP11-515E23.1 OR7A10 CYP21A1P EIF4E
FAM227A ZNF716 IKZF3 FCAR OTUD6A RP11-386I23.1 RP11-288D15.1 SLC35F5 TCAM1P AC008072.1 EYA3 AL365202.1 AMD1P4 TMEM236 LYN OXSM EHHADH AC005189.6 EIF2S3 ACVR2B MYO1F DAAM1 S100Z NOD2 SPN
COLEC11 TOGARAM2 ATP6V0A2 H4C15 ADGRE2 CIMIP5 TNFRSF9 RP11-536C10.3 PRDM7 S100PBP NDE1P2 SYNE2 DCDC1 AF111168.1 LRRC8E DDX47 AKNA CIROZ AGO1 FNIP1 RP11-384A12.1 GGT6 TPH2 AL023806.1 OLA1P3
VN1R38P ZBTB8B CSRNP1 RP11-646I6.3 TEKTL1 TMEM154 RIF1 STRN3 BCL10 DNAJC13 PHTF2 HMCN2 C1QTNF6 ZNF233 HMGN1P15 RARS2 ERP27 ARID4B ARHGAP19 B3GALNT2 AKAP13 NXPE1 IRF8 PRRG4 TCF23
TCF15 CD1D RDH16 ALPK1 OMD ELOVL6 RP11-420K14.6 RSL24D1P2 CLEC4C TOR1AIP2 CASP10 SHISAL2A HELZ HSD17B2 DEPDC1B MDS2 TET1 AC004076.7 LSM6P2 RAD51D RP11-622J9.1 CDKL1 DERL2 PABPC1P7 FDPSP3
RPL7P14 AC104451.2 SINHCAF NUGGC SACK1F SIGLEC10 PLA2G2C ZNF556 MTF2 SFXN2 ARID2 DUOX2 SH2D3A IGDCC4 HELB FAM161B RP1-76C18.1 TNRC6B FANCD2 AC156455.2 KRT18P57 GRK7 THRAP3 TTLL5 TRIM73
ZC3H11D TUT4 RNF223 LINC02898 UTP25 NOX5 RPL4P6 PARP15 MR1 DYNAP IYD MLKL CREB1 KIR3DX1 GIPR ERV3-1 CFAP74 RP11-58E21.1 CASP8 RP11-93K22.1 TMEM170A CSNK1A1 DHRS9 LINC02210 GUSB
ZNF793 ITK METTL21EP SLFN12L KCNK6 MNDA ERVW-1 MDM4 CEP89 RP11-484L7.2 ANKRD10 CORIN TTL APELA RP11-286N22.8 RP11-2A1.1 RP11-613M10.8 RPS21P8 ASB3 CCDC38 MARCKSL1P2 CTCFL VNN3P MTO1 CASP14
SPATA6L RHEX ACTG1P9 ZNF207 PPP5D1P PABPC1P8 GTF2IP7 CARINH ST8SIA6 MYCBPAP GALR1 NXNL2 SPG11 KCNE4 MZB1 MS4A3 TIA1 SLFN13 PRDX3 CCDC90B MOGAT3 KCNA7 AURKB RP11-290L7.5 PAX6
TMEM182 SPDYE16 KCTD9P3 VENTX ADH4 RP11-74M13.4 BRIP1 CYP1A2 CTC-421K24.1 ZNF433 CYP4F8 CENPC IAH1 YWHAQP5 C4orf36 FAM111A SLC5A1 PAPOLA SLC30A2 POGZ NBPF20 GADL1 DSN1 G6PC1 KLRK1
ZNF140 ZNF562 PABPC1P12 OR2AI1P LRRC10 NLRP3 TM4SF20 HCAR1 GGNBP1 ADGRD2 QPCTL SUMO1 ATP8B3 CTD-2245F17.3 ZIK1P1 CNOT9 RPL29P14 APOBR ADGRD1 SERPINA10 STK31 CENPL WHAMMP3 RP11-18B3.2 MRPL42

Transcription factor: ZSCAN25 (zinc finger and SCAN domain containing 25)
